Organism: Homo sapiens
Source: Enrichr library Rare Diseases AutoRIF ARCHS4 Predictions
Set type: genes associated with a disease
Resource: https://amp.pharm.mssm.edu/geneshot/

Genes (200):
IL1RN, CD163, ADORA2A, CCR5, C3AR1, C1QC, SLC2A6, CD14, MGAT1, LACTB, PSAP, CYBB, RAB35, CD40, NOD2, MMP19, ARAP1, AMPD3, C5AR1, SOCS1, AQP9, SRC, TNFRSF1B, TLR8, LYN,
SERPINB2, SLC43A2, LILRB4, TLR2, GRAMD1A, IRAK2, MMP9, IL10RA, FURIN, CHMP4B, TICAM1, TLN1, CEBPB, MOB3C, ACSL1, FOLR2, NPL, STK40, AP5B1, TRAF1, PPP1R18, ICAM1, LAMP1, NUCB1, RNF19B,
LITAF, CAPG, SQOR, DOT1L, VSIG4, GPR84, DHX58, RAB20, OGFR, SUSD6, SIRPA, PLEKHO2, RELB, OASL, SIGLEC1, BCL3, METRNL, C1QA, SBNO2, KMO, TAP1, MAP2K3, EHD1, PLEKHO1, CXCL8,
CD274, TMBIM1, LHFPL2, SOCS3, GM2A, IER3, VAV1, TNFRSF14, TCIRG1, NIPAL4, PIK3R5, ZC3H12A, PILRA, ARHGEF2, MYO9B, FOSL2, IL1B, CTSL, CCRL2, LILRB5, NFKBIE, HELZ2, PLEKHM2, STAT5A, THEMIS2,
TMEM127, GAK, STX11, FTL, STAT6, RIPK1, LILRB3, FLVCR2, ZNF710, ABCD1, DRAM1, GRN, NINJ1, OSCAR, TRIP10, IGF2R, N4BP1, CASP5, GRINA, USP12, TOM1, CTSZ, CTSD, EMILIN2, CHST11,
CH507-9B2.1, LGALS9, NFKB2, GBP2, CTSS, IFNGR2, SPI1, ZNRF2, TRIM25, STAB1, ELL, ZNFX1, CTSB, PRKCD, GAA, KHNYN, EHBP1L1, TNIP1, CCR1, ELF4, MAPKAPK2, IFI30, PTPN1, SPSB1, ARHGEF11,
CXCL16, HCK, TYROBP, IL27, PIK3AP1, GPR132, PIM3, CSF1R, LILRB1, LAPTM5, SLC15A3, RAB7B, SLAMF7, CREG1, LILRB2, ATP13A3, PFKFB3, SIGLEC9, ISY1-RAB43, PTGS2, CXCL3, LGMN, IRF5, SOD2, TYMP,
SPHK1, PLAUR, GNAI2, ACOD1, DENND5A, TNFAIP2, CD4, UNC93B1, NFKB1, RNASE1, MSC, NCF2, VASP, RAPGEF1, ACP5, FCER1G, TNF, ARHGAP31, MAN2B1, FCGRT, TBC1D2B, LCP2, ADGRE2, ITGAX, CD68

Gene set: Heart tumor
